# negative regulation of RNA export from nucleus

Organism: Mus musculus
Source: Gene Ontology annotations
Aspect: biological process
Evidence codes: IEA electronic annotation; ISO sequence orthology; ISS sequence or structural similarity

Any process that stops, prevents, or reduces the frequency, rate or extent of the directed movement of RNA from the nucleus into the cytoplasm.

Genes annotated directly (4):
- Ranbp2 (RAN binding protein 2): acts upstream of or within, ISO
- Nup153 (nucleoporin 153): involved in, IEA; ISO
- Tpr (translocated promoter region, nuclear basket protein): involved in, ISS; ISO
- Ddx39a (DEAD box helicase 39a): involved in, IEA; ISO

Identifier: GO:0046832
Synonyms: down regulation of RNA export from nucleus; down-regulation of RNA export from nucleus; downregulation of RNA export from nucleus; negative regulation of RNA export from cell nucleus; negative regulation of RNA export out of nucleus; negative regulation of RNA transport from nucleus to cytoplasm
Parent terms: is a negative regulation of nucleobase-containing compound transport; is a negative regulation of nucleocytoplasmic transport; is a regulation of RNA export from nucleus
Regulates: negatively regulates RNA export from nucleus
